positive chemotaxis
Mus musculus, Gene Ontology annotations

The directed movement of a motile cell or organism towards a higher concentration of a chemical.

Identifier: GO:0050918
Synonyms: chemoattraction
Parent terms: is a chemotaxis
Child terms with annotated genes: chemoattraction of axon (4)
Aspect: biological process
Evidence codes: IBA biological aspect of ancestor; IDA direct assay; IEA electronic annotation; IGI genetic interaction; IMP mutant phenotype; ISO sequence orthology; ISS sequence or structural similarity

Genes annotated directly (13):
- Bmp4 (bone morphogenetic protein 4): involved in, ISS
- Fgf10 (fibroblast growth factor 10): acts upstream of or within, IDA (occurs in epithelium) PMID:15531758; ISO | involved in, IBA; IEA; ISO
- Fpr2 (formyl peptide receptor 2): involved in, IGI with Fpr2 (part of cellular response to amyloid-beta; occurs in neutrophil; part of cellular response to amyloid-beta; occurs in microglial cell) PMID:11316806
- Lgals3 (lectin, galactose binding, soluble 3): involved in, IBA; ISO
- Met (met proto-oncogene, receptor tyrosine kinase): involved in, IMP PMID:15218527; ISO
- Nrp1 (neuropilin 1): involved in, IMP (occurs in retinal ganglion cell) PMID:21658587
- Plxnb3 (plexin B3): involved in, ISS; IEA; ISO
- Ptprj (protein tyrosine phosphatase receptor type J): involved in, ISO
- Scg2 (secretogranin II): involved in, ISS (occurs in eosinophil); IEA; ISO
- Scrib (scribbled planar cell polarity): involved in, IMP PMID:18716323; IEA; ISO
- Sema5a (sema domain, seven thrombospondin repeats (type 1 and type 1-like), transmembrane domain (TM) and short cytoplasmic domain, (semaphorin) 5A): involved in, IDA PMID:15218527
- Tsc2 (TSC complex subunit 2): acts upstream of or within, IMP (occurs in fibroblast) PMID:15249583
- Vegfa (vascular endothelial growth factor A): involved in, IDA (occurs in retinal ganglion cell) PMID:21658587; IEA; ISO

Genes annotated directly: involved in, IEA (32):
Alkbh1, App, Ccl2, Ccl3, Ccl5, Ccl6, Ccl9, Colec10, Cxcl10, Cxcl17, Defb14, Defb3, Defb33, Defb4, Defb5, Defb6, Defb7, Defb8, Fgf2, Fgf8, Hgf, Hmgb2, Mif, Ntf3, Pdgfb,
Pgf, S100a4, S100a7a, Saa3, Vegfb, Vegfc, Vegfd

Genes annotated directly: involved in, IEA; ISO (4):
- Angpt1 (angiopoietin 1)
- Coro1a (coronin, actin binding protein 1A)
- Cx3cl1 (C-X3-C motif chemokine ligand 1)
- Fgf7 (fibroblast growth factor 7)

Further genes annotated to more specific terms (4):
Lrp2 Wnt5a Wnt7b Lrp1
